Organism: Homo sapiens
Source: DISEASES (Jensen lab), knowledge channel; confidence from 1 to 5

Genes annotated directly (3):
- CST3 (cystatin C): confidence 4, AmyCo | confidence 5, MedlinePlus
- APP (amyloid beta precursor protein): confidence 4, AmyCo | confidence 5, MedlinePlus
- ITM2B (integral membrane protein 2B): confidence 4, AmyCo | confidence 5, MedlinePlus

Genes annotated directly: confidence 4, AmyCo (10):
- AGRN (agrin)
- APCS (amyloid P component, serum)
- APOE (apolipoprotein E)
- CLU (clusterin)
- GPC1 (glypican 1)
- HSPG2 (heparan sulfate proteoglycan 2)
- SDC1 (syndecan 1)
- SDC2 (syndecan 2)
- SDC3 (syndecan 3)
- SERPINA3 (serpin family A member 3)

Term: ICD10:I680
